Organism: Arabidopsis thaliana
Source: miEAA, miRBase Seed family mature

microRNAs (1):
ath-miR861-3p

microRNA set: AUGGAUA
